# establishment of protein localization to membrane

Organism: Saccharomyces cerevisiae S288C
Source: Gene Ontology annotations
Aspect: biological process
Evidence codes: IEA electronic annotation

The directed movement of a protein to a specific location in a membrane.

Genes annotated directly (3):
- GET1 (GET complex subunit GET1): involved in, IEA
- SGT2 (Sgt2p): involved in, IEA
- TIM17 (protein transporter TIM17): involved in, IEA

Further genes annotated to more specific terms (125):
SAM35, EMC4, SEC18, EMC6, STE24, PFA5, TOM22, ATG3, VPS74, TOM70, STE4, SHR5, TOM7, SRP101, SWF1, HSP104, BET4, MON1, SIL1, SCR1, OXA1, TIM10, NPL4, PFA3, SRP21,
SFH5, TIM9, SSH1, PDR17, SPF1, HOI1, SRP102, VPS28, MRS6, SSA4, KAR2, PEX19, STP22, FRT2, BCS1, GCS1, EGD1, ARL1, PNT1, MDM10, CUE1, KAP95, IST1, EMC2, MMM1,
MMS2, MDM38, TOM20, EMC1, CDC48, AKR1, HFL1, SYS1, PFA4, CRD1, HRI1, SRN2, LHS1, EMC5, GET4, AST1, GET2, MIM1, MSS2, EGD2, IMH1, SSA3, MDM12, ATG4, MBA1,
VPS35, MRX15, MDY2, SEC65, SEC14, COX18, SRP1, SEC61, UBC13, ARL3, TOM40, SRP68, COF1, PEX3, GET3, BET2, BTT1, FRT1, TOM6, SRP72, CCZ1, SSS1, MIM2, MSP1, DJP1,
SEC66, YLH47, EMC3, SBH2, CSR1, AST2, WSC4, ERF2, SAM37, YNR021W, SAM50, YBR137W, BFR1, SEC72, ICE2, SSA1, SRP14, SBH1, SSA2, ECM9, EMC10, SRP54, SEC63, SEC62, TOM5

Identifier: GO:0090150
Synonyms: establishment of protein localisation in membrane; establishment of protein localization in membrane
Parent terms: is a establishment of protein localization; is a localization within membrane
Child terms with annotated genes: protein targeting to membrane (67); protein transport into membrane raft (1); protein import into peroxisome membrane (2); protein insertion into membrane (41); establishment of protein localization to plasma membrane (17); establishment of protein localization to endoplasmic reticulum membrane (3); extraction of mislocalized protein from membrane (2)
